# complement component 2 deficiency

Organism: Homo sapiens
Source: GenCC gene-disease validity submissions

Genes (1):
- C2 (complement C2): strong (autosomal recessive, Ambry Genetics); strong (autosomal recessive, Labcorp Genetics (formerly Invitae)) PMID:1577763 PMID:9616367

Identifier: MONDO:0009006
